Organism: Homo sapiens
Source: ChEA3 tissue library, colon
Content: genes co-expressed with the factor in samples of this tissue

Co-expressed genes (300):
PRND, TRIM72, KCNJ14, DNAH11, ACOXL, RILPL1, MORN3, KAT7, GLB1L3, LIN28A, KCNG4, DEPDC4, SKA1, C12orf60, CEACAM22P, RP11-586D19.1, CYP1A2, ACBD7, SCLY, SLC7A14, PDZD7, FAM227A, SLC36A2, DRC8, TTC7B,
ADGRD2, CHRNB4, AC063976.7, RAD51D, CEP89, TMC2, ZBTB8B, ZNF713, RP11-762H8.2, CSMD3, ZNF716, RBM28, LETM2, TEX35, PRDM14, WDR31, CFAP74, SLC13A4, TRIM60, RCN2, DFFA, PGBD4, CA6, PLEKHD1, TNFRSF9,
SEC14L6, ZKSCAN3, TMEM68, RP11-99A14.1, XRCC2, SCD5, RBM22P2, MED17, CHAF1B, CYP17A1, TMEM78, CYP4F8, C2CD3, PCDH15, CCDC81, SAG, ORC6, AL354828.1, BSND, TCF23, NEK5, CDH15, LCTL, RP11-583F2.1, AC109486.1,
AS3MT, DENND2C, ZFP42, DNAL1, CDH7, GLIPR1L2, RP5-1000K24.2, TPRXL, FBXO48, CYB5R5, ATP1B4, AC017081.1, AC017081.3, OLA1P3, RNFT2, GPR26, ADAMTS16, IFT22, FCF1, CACNA1A, AP003068.18, MCF2L2, NPFFR1, RP11-1016B18.1, PCDHA4,
RP11-111M22.2, PLA2G2C, CFAP418, CACNG8, SRD5A1, GPALPP1, HSP90AB7P, ZNF445, CNDP1, YWHAQP5, GPR83, PLA2G4D, MTO1, OPRM1, DDX19A, P2RX5-TAX1BP3, AP4S1, ZNF557, TMEM192, SSTR2, ASB18, FBXO40, MYO15A, LRTM3, RP11-58E21.1,
SRARP, LRRC37A9P, CIMIP5, GVQW1, SLC36A3, ZNF891, CASP14, CTD-2179L22.1, PPP5D1P, PKD1L2, RP11-354K4.1, MEIOC, ARHGAP22, CCDC122, ZNF225, NPHP1, AP006285.1, AP006285.2, CLN5, PSPN, SHISA9, ZNHIT3, PDE12, ZNF419, ADAM32,
TRUB2, MYLK3, AC110926.4, DNTTIP2, SLC35E3, RP11-809N15.3, POLN, CRX, ZNF620, LINC02210, METTL8, TCTN1, NOX5, ZNF431, CFAP263, ZNF527, CYP3A43, FAM228B, CFAP299, ATP8B3, ELMOD1, SCRG1, SFXN2, INTU, USP49,
RP11-231P20.2, RP11-169L17.3, RP11-307A17.2, ACP7, AC009060.1, SLC19A4P, CCDC38, EFCAB6, IMPG2, CCDC144A, TSPAN10, BEND2, GPR137C, PINLYP, CORIN, ANKRD7, STAC2, XKR5, ZNF554, TFAP4, ZSCAN30, ZNF382, KLRD1, CSPG4P12, ZNF667,
EIF4E, ZNF26, OR7D2, TCAF2, CCNYL2, MLANA, CDIN1, FAM151B, SCART1, MIR9-1HG, SPATA31A7, PCDHA9, TRIM73, HDIP1, RPGRIP1L, PDP2, KIN, ZNF365, NME7, FGF12, BEND6, PRDM7, PARP15, MGAT4C, PDZD9,
TOGARAM2, ANKLE1, CCDC28A-AS1, C2orf81, LCLAT1, FAM9C, ASB3, HAP1, PCDHGA8, RP11-624J6.2, MOBP, ZNF843, CFAP251, ZNF714, NKAP, CTSLP2, AL354822.1, SLC24A2, ZYG11A, PABPC1P11, VWA5B1, L2HGDH, ZNF483, KIR3DX1, HTN1,
ZFP14, ABRAXAS1, RP11-820K3.3, ZNF850, USP8, CREG2, CCN6, TRPM8, GYG2P1, CA5B, KIF6, OR4A49P, DYNAP, MMS22L, ST8SIA5, CD300LD, RP11-386I23.1, CCL16, THAP6, ZNF7, CPAMD8, ZNF8, HNRNPA1P54, ZNF562, GSTO2,
SLC29A4, RP11-597G23.1, TGM5, ABCC9, METTL21A, POU5F2, TRPM1, ZNF738, ACTR3B, AGO3, TBC1D7, CCDC150, AC074141.3, SFT2D3, FAM153CP, ZNF268, RPS6KA5, ALDH7A1, ZC3H8, CTD-2521M24.4, LDHAL6CP, RP5-859M6.1, AMER2, NWD1, RAX2

Transcription factor: ZNF114 (zinc finger protein 114)
